Organism: Mus musculus
Source: Gene Ontology annotations
Aspect: biological process
Evidence codes: IDA direct assay; IMP mutant phenotype; ISO sequence orthology

Genes annotated directly (3):
- Lrrfip2 (leucine rich repeat (in FLII) interacting protein 2): acts upstream of or within, IDA PMID:19265123
- Ticam1 (TIR domain containing adaptor molecule 1): acts upstream of or within, IMP (occurs in fibroblast) PMID:12855817; IMP (occurs in macrophage) PMID:12872135
- Tnip3 (TNFAIP3 interacting protein 3): involved in, ISO

Further genes annotated to more specific terms (8):
- Cd274 (CD274 antigen)
- Cd300lf (CD300 molecule like family member F)
- Irf3 (interferon regulatory factor 3)
- Prkce (protein kinase C, epsilon)
- Rab11fip2 (RAB11 family interacting protein 2 (class I))
- Ticam2 (TIR domain containing adaptor molecule 2)
- Tlr4 (toll-like receptor 4)
- Tlr6 (toll-like receptor 6)

GO term: MyD88-independent toll-like receptor signaling pathway
A toll-like receptor signaling pathway not relying on the MyD88 adaptor molecule. Toll-like receptors directly bind pattern motifs from a variety of microbial sources to initiate innate an immune response.
Identifier: GO:0002756
Synonyms: MyD88-independent TLR signaling pathway; MyD88-independent toll-like receptor signalling pathway
Parent terms: is a toll-like receptor signaling pathway
Child terms with annotated genes: TRIF-dependent toll-like receptor signaling pathway (7); TRAM-dependent toll-like receptor signaling pathway (3)
